# ARC complex

Organism: Homo sapiens
Source: Enrichr library Jensen COMPARTMENTS
Set type: proteins located in a subcellular compartment
Resource: http://compartments.jensenlab.org/

Genes (66):
- ADRA1D (adrenoceptor alpha 1D)
- AKR1B1 (aldo-keto reductase family 1 member B)
- ALLC (allantoicase)
- AR (androgen receptor)
- ARFGAP1 (ARF GTPase activating protein 1)
- ARFGAP3 (ARF GTPase activating protein 3)
- ARIH1 (ariadne RBR E3 ubiquitin protein ligase 1)
- ARPP21 (cAMP regulated phosphoprotein 21)
- CA4 (carbonic anhydrase 4)
- CDR1 (cerebellar degeneration related 1)
- CDR2 (cerebellar degeneration related protein 2)
- CIITA (class II major histocompatibility complex transactivator)
- CLU (clusterin)
- CYP19A1 (cytochrome P450 family 19 subfamily A member 1)
- DBT (dihydrolipoamide branched chain transacylase E2)
- DHDDS (dehydrodolichyl diphosphate synthase subunit)
- EGR3 (early growth response 3)
- ELL (elongation factor for RNA polymerase II)
- EP300 (EP300 lysine acetyltransferase)
- FUS (FUS DNA/RNA binding protein)
- GADD45GIP1 (GADD45G interacting protein 1)
- GHRH (growth hormone releasing hormone)
- GLS (glutaminase)
- GNAQ (G protein subunit alpha q)
- GREM1 (gremlin 1, DAN family BMP antagonist)
- HBEGF (heparin binding EGF like growth factor)
- HCK (HCK proto-oncogene, Src family tyrosine kinase)
- HPGDS (hematopoietic prostaglandin D synthase)
- IRF6 (interferon regulatory factor 6)
- ITGA2 (integrin subunit alpha 2)
- ITGA2B (integrin subunit alpha 2b)
- LDLRAP1 (low density lipoprotein receptor adaptor protein 1)
- MAPK3 (mitogen-activated protein kinase 3)
- MED15 (mediator complex subunit 15)
- MED23 (mediator complex subunit 23)
- MYLK3 (myosin light chain kinase 3)
- NCOA4 (nuclear receptor coactivator 4)
- NCOA6 (nuclear receptor coactivator 6)
- NELFCD (negative elongation factor complex member C/D)
- NME1-NME2 (NME1-NME2 readthrough)
- NME2 (NME/NM23 nucleoside diphosphate kinase 2)
- NMT1 (N-myristoyltransferase 1)
- NOTCH2NLA (notch 2 N-terminal like A)
- NPTXR (neuronal pentraxin receptor)
- P2RX1 (purinergic receptor P2X 1)
- P2RY12 (purinergic receptor P2Y12)
- PGR (progesterone receptor)
- PHEX (phosphate regulating endopeptidase X-linked)
- PPRC1 (PPARG related coactivator 1)
- RAB6A (RAB6A, member RAS oncogene family)
- RAB8A (RAB8A, member RAS oncogene family)
- RAD9A (RAD9 checkpoint clamp component A)
- RNF14 (ring finger protein 14)
- SAG (S-antigen visual arrestin)
- SHBG (sex hormone binding globulin)
- SHH (sonic hedgehog signaling molecule)
- SIX5 (SIX homeobox 5)
- SLC25A16 (solute carrier family 25 member 16)
- SLC25A3 (solute carrier family 25 member 3)
- SLC9A1 (solute carrier family 9 member A1)
- SST (somatostatin)
- SVIL (supervillin)
- TGFB1I1 (transforming growth factor beta 1 induced transcript 1)
- TMF1 (TATA element modulatory factor 1)
- TP63 (tumor protein p63)
- TSLIG1 (tRNA splicing ligase complex subunit 1)
